Phenotype: Elevated circulating 2-hydroxybutyric acid concentration
Species: Homo sapiens
Database: Human Phenotype Ontology gene annotations
Description: Elevation of the 2-hydroxybutyric acid concentration in the blood above the normal range.
Identifier: HP:0033418
Parent terms: is a Elevated circulating hydroxybutyric acid concentration

Genes with this phenotype in their diseases (1):
- NFU1 (NFU1 iron-sulfur cluster scaffold): multiple mitochondrial dysfunctions syndrome 1 (OMIM:605711, 1/1)
